Cell type: Mesenchymal progenitor cell, Knee
Species: Mus musculus
Database: CellMarker 2.0
Cell Ontology: CL:0000134
Papers: Single cell analysis reveals inhibition of angiogenesis attenuates the progression of heterotopic ossification in Mkx -/- mice. Bone research 2022 (PMID 34996891)
Tissue: Knee
Condition: normal

Marker genes (3):
- Cd44 (CD44 antigen): experiment (PMID 34996891)
- Thy1 (thymus cell antigen 1, theta): experiment (PMID 34996891)
- Ly6a (lymphocyte antigen 6 family member A): experiment (PMID 34996891)
